Pvalb, Temporal cortex
Homo sapiens, singleCellBase

Subtypes: Pvalb_Crh; Pvalb_Lgr5; Pvalb_Nos1; Pvalb_Sulf1
Papers: Identification of epilepsy-associated neuronal subtypes and gene expression underlying epileptogenesis
Tissue: Temporal cortex

Markers, PMID 33028830 (11):
- UNC5B (unc-5 netrin receptor B)
- PLEKHH2 (pleckstrin homology, MyTH4 and FERM domain containing H2)
- SULF1 (sulfatase 1)
- NPNT (nephronectin)
- CRH (corticotropin releasing hormone)
- LHX6 (LIM homeobox 6)
- NOG (noggin)
- LGR5 (leucine rich repeat containing G protein-coupled receptor 5)
- KCNS3 (potassium voltage-gated channel modifier subfamily S member 3)
- NOS1 (nitric oxide synthase 1)
- PVALB (parvalbumin)

Markers, PMID 33028830 (9):
- CRH (corticotropin releasing hormone)
- KCNS3 (potassium voltage-gated channel modifier subfamily S member 3)
- LGR5 (leucine rich repeat containing G protein-coupled receptor 5)
- LHX6 (LIM homeobox 6)
- MEPE (matrix extracellular phosphoglycoprotein)
- NOS1 (nitric oxide synthase 1)
- PLEKHH2 (pleckstrin homology, MyTH4 and FERM domain containing H2)
- PVALB (parvalbumin)
- SULF1 (sulfatase 1)

Markers, PMID 33028830 (9):
CALB1, CRH, KCNS3, LGR5, LHX6, NOS1, PLEKHH2, PVALB, SULF1

Markers, PMID 33028830 (9):
LGR5, CRH, LHX6, NOS1, PLEKHH2, PVALB, MEPE, KCNS3, SULF1
